Organism: Caenorhabditis elegans
Source: WormEnrichr library GO Biological Process GeneRIF Predicted zscore
Set type: genes predicted for the term from their co-expression with genes already linked to it

Genes (200):
aakg-3 aat-5 abts-3 aex-6 aldo-1 arc-1 arl-8 arrd-17 arrd-18 bca-2 bckd-1A C04E6.7 C06E7.2 C09G9.1 C24D10.6 C26B2.7 C26D10.6 C34C12.8 C47B2.2 cab-1 cah-3 cah-6 cal-4 camt-1 ccb-1
cdka-1 ceh-18 cha-1 ckk-1 clh-2 cnb-1 coa-4 coa-7 coq-1 coq-2 coq-5 cox-15 cpna-5 cps-6 cri-3 dap-3 dgk-5 DH11.5 dmsr-1 dmsr-8 dnj-9 dop-2 dop-3 dop-5 drn-1
eat-4 F07H5.4 F09E5.3 F10E7.9 F21D12.3 F32B5.7 F39H12.3 F40A3.6 F45E12.5 F45F2.9 F46B6.9 F49C12.12 F54C9.7 famh-136 fath-1 faxc-2 fbxa-64 flp-1 flp-18 flp-9 gar-2 gbb-2 glb-24 glb-25 glc-3
glr-5 gpa-7 gpcp-1 gpd-2 guk-1 H01G02.3 H10E21.5 ilcr-1 ipla-6 jip-1 jnk-1 K02D10.1 kcc-2 kcnl-1 kcnl-4 kin-1 klu-2 kvs-3 lbp-4 ldh-1 lgc-39 lim-9 M02E1.1 marc-5 mce-1
mdh-2 mef-2 mfsd-6 mmad-1 mmcm-1 mrpl-10 mrpl-16 mrpl-17 mrpl-22 mrpl-24 mrps-14 mrps-18A mrps-34 mvk-1 nac-3 natb-1 nca-2 ncx-4 nep-11 nep-26 nfs-1 nhr-1 nhr-100 nhr-138 nhr-4
nhr-40 nlp-1 nlp-13 nlp-14 nlp-18 nlp-3 nlp-8 npr-2 npr-3 nrsn-1 nrx-1 nssp-2 nssp-60 nssp-70 pas-1 pde-1 pde-3 pde-4 pdf-1 pdf-2 pdfr-1 pghm-1 pgk-1 phb-2 pitp-1
pkc-1 pll-1 prhg-1 ptl-1 qui-1 R13H4.5 rab-3 rbf-1 ric-7 rpy-1 saeg-1 sbt-1 seb-3 sgt-1 sipa-1 slc-25A10 slrp-1 snt-4 snt-5 srsy-2 sue-1 sup-1 T07F12.4 T10B10.4 T12A7.2
T14B4.8 T28D6.5 tbc-8 tom-1 tomm-40 trk-1 txt-19 ubc-13 unc-103 unc-108 unc-36 unc-9 unc-94 upp-1 vha-14 vha-9 VM106R.1 wah-1 Y22D7AL.10 Y43E12A.2 ZC581.9 ZK632.9 ZK829.7 ztf-17 ztf-27

Gene list: mitochondrial RNA metabolic process (GO:0000959)
